Organism: Homo sapiens
Source: Enrichr library Rummagene signatures
Set type: gene sets mined from supplementary tables of open-access papers
Resource: https://rummagene.com/

Labelled down (958):
AAR2, ABCA2, ABCC5, ABHD10, ABHD11, ABHD4, ABLIM1, ABLIM3, ACKR3, ACOX3, ACSL3, ACTA2, ACTR5, ACTR8, ACY1, ADAM22, ADGRG1, ADGRV1, ADIPOR2, ADNP, ADO, AGA, AGAP1, AGO2, AGR2,
AHCY, AKAP12, AKIP1, AKR1A1, AKTIP, ALCAM, ALDH18A1, ALDH3A2, ALDH3B2, ALG3, AMFR, AMOTL2, ANAPC5, ANGEL1, ANK3, ANXA6, AOPEP, AOX1, APBB2, API5, APLP1, APPL2, APTX, AQR, AR,
ARAF, AREG, ARFGAP1, ARFGEF1, ARFGEF2, ARFIP2, ARG2, ARHGAP19, ARHGAP8, ARHGEF10, ARID5B, ARL1, ARL3, ARMCX6, ARPC5L, ASPSCR1, ASS1, ASTE1, ASXL1, ATF5, ATG5, ATP13A1, ATP2A2, ATP2A3, ATP6V0A4,
ATP6V1H, ATP7A, ATP8A2, ATP9A, ATPAF2, AUTS2, AVL9, B3GALNT1, B4GALT5, B9D1, BAG1, BAG2, BAG3, BAMBI, BBS4, BCAP29, BCAS3, BCL11B, BCL2, BCL9, BDH1, BIK, BLMH, BLTP2, BMERB1,
BMP4, BMS1, BNIP3, BNIP3L, BPNT2, BRD2, BTBD7, BTG1, BTG3, BTRC, CACFD1, CACNA1A, CACNA1D, CACNA1H, CALCR, CALCRL, CALML5, CAMTA1, CAND1, CANT1, CAPG, CASK, CATSPERB, CBLB, CCDC170,
CCDC22, CCDC25, CCND1, CD151, CD24, CD302, CD320, CDK16, CDK20, CDV3, CEACAM1, CEACAM5, CEACAM6, CEACAM7, CELSR2, CEMIP2, CERS2, CERS4, CFAP206, CHCHD7, CHD5, CHMP6, CHPT1, CHST15, CHST5,
CHST6, CHST7, CHTOP, CHURC1-FNTB, CINP, CISH, CITED2, CKMT1A, CKMT1B, CLCN4, CLEC11A, CLIC3, CLN8, COBLL1, COG8, COMMD5, COMMD9, COQ7, COQ8A, COX6C, CPE, CPNE1, CPSF1, CRAT, CRBN,
CSE1L, CSNK1D, CSPG5, CSTA, CSTF3, CTBP1, CTNNAL1, CTNNBIP1, CTNND2, CTPS2, CTSB, CTSD, CWF19L1, CXCR4, CYB5A, CYBA, CYLD, CYP2J2, CYP4B1, DBN1, DCPH1, DCTN3, DCTN5, DCXR, DDAH1,
DDI2, DDIT4, DDR1, DDX27, DENR, DESI2, DGCR6, DGCR6L, DGKQ, DHCR7, DHX15, DIABLO, DIO2, DKK1, DLC1, DLG5, DLGAP4, DNAJB12, DNAJC12, DNAJC15, DNMT3B, DNPEP, DYNC2H1, E2F5, EBP,
ECHS1, EDN1, EEA1, EEF1B2, EEF1D, EFHD1, EFNB2, EGR3, EHD3, EI24, EIF1, EIF2AK1, EIF2B4, EIF2B5, EIF3C, EIF3CL, EIF3H, EIF4A1, EIF4B, EIF4EBP2, ELAPOR1, ELK3, ELK4, ELP5, EMG1,
ENAH, ENDOG, ENPP1, ENPP2, ENSA, EPB41L1, EPB41L4B, EPS8L1, ERG, ERGIC3, ESR1, EXOSC4, F9, FAM149B1, FAM216A, FAM234B, FAM53B, FAM8A1, FANCF, FARP1, FARS2, FASN, FBXO42, FBXW2, FBXW4,
FGF22, FGFR4, FJX1, FKBP4, FNTB, FOCAD, FOXA1, FOXJ3, FOXO3, FRAT1, FRAT2, FRK, FTL, FTO, FTSJ1, FUT8, FXYD3, G6PC3, GAB2, GAB4, GABRB3, GABRG2, GADD45B, GADD45G, GAK,
GALC, GALNT12, GALNT14, GALNT7, GAPVD1, GATA6, GBF1, GCFC2, GCN1, GDAP1, GEMIN6, GFUS, GGA1, GGA2, GGT1, GGT2P, GGT3P, GGTLC1, GGTLC2, GGTLC3, GHR, GID8, GLS, GLUL, GNA14,
GNL3L, GOLGA1, GOLGB1, GOLM1, GP5, GPAA1, GPATCH2, GPC5, GPD1L, GPKOW, GPN3, GPR143, GRB14, GRK4, GSTM1, GSTM4, GSTM5, GSTZ1, GTF2E1, GTPBP6, GULP1, H2AC4, H2AC8, H2AZ2, HACD2,
HAL, HBA1, HBA2, HCFC1R1, HDAC6, HDGFL3, HDHD5, HHEX, HILPDA, HIP1R, HK1, HLA-DRB1, HLA-DRB3, HLA-DRB4, HLA-DRB5, HNRNPA3, HNRNPD, HNRNPDL, HOMER1, HSD17B10, HSPB8, HSPBP1, HTR2C, HTT, HYPK,
ID2, IER3, IFNGR2, IFT122, IFT52, IFT57, IFT74, IGBP1, IGBP1C, IGFBP2, IGFBP4, IGFBP5, IGSF3, IL11RA, IMPDH2, INPP4B, INPP5A, INPP5F, INSIG2, INSR, INTS15, INTS8, IPO4, IQSEC1, IRS1,
IRS2, IRX5, ITGAE, ITM2A, ITPK1, IVNS1ABP, JARID2, JPT2, JUN, JUP, KAT6B, KCNJ13, KCNK5, KCNMB4, KDELR3, KDM5C, KDM6A, KIAA0040, KIAA0232, KIDINS220, KIZ, KLF8, KPNA1, KRR1, KRT10,
KRT13, KRT19, KYNU, LAMA2, LAPTM4B, LDLRAD4, LEFTY2, LEPROTL1, LIN37, LIN7C, LITAF, LONP2, LPGAT1, LRIG1, LRP12, LRP2BP, LRP3, LRRC31, LTA4H, LTBP1, LYPD1, LYPD3, LYPLA2, MACF1, MAEA,
MAFB, MAGED1, MAGED2, MAGEH1, MAN2B2, MAOA, MAP3K4, MAPKAP1, MARCKS, MB, MBP, MCAT, MDC1, MDK, MECOM, MED13L, MEIS2, MEOX2, METTL13, MGAT4A, MGMT, MICU1, MID2, MKI67, MLF1,
MLPH, MLST8, MME, MMP16, MMP24, MOSPD2, MPDZ, MPI, MPL, MPPED2, MPST, MPZL1, MRPL23, MRPS16, MRPS27, MRPS28, MSMB, MSRB1, MSX1, MTDH, MTIF2, MTMR1, MTMR7, MTX1, MUC5AC,
MXI1, MYB, MYBBP1A, MYLK, MYO1B, MYT1, MZF1, NAA11, NAA16, NAP1L1, NAP1L3, NARF, NBR1, NCAM2, NCBP2, NCBP2L, NCDN, NCLN, NDUFA9, NDUFB11, NEDD4L, NET1, NF1, NHERF1, NINJ1,
NMD3, NOL9, NOLC1, NOSIP, NOTCH2, NPRL2, NPY1R, NR5A2, NRP1, NSF, NUCB2, NUDT18, NUDT2, NUDT4, OGDHL, ORC5, OSBPL2, OSBPL3, OSER1, OSR2, OSTF1, OTUB2, P2RX4, P2RX7, P4HA1,
P4HA2, PABPC1, PABPC3, PAK2, PALS1, PAPSS2, PAX8, PAX9, PBX1, PCBD1, PCDH11X, PCDH11Y, PCDHB13, PCDHB8, PCGF3, PCIF1, PCP4, PCSK1N, PDCD11, PDCD4, PDCD6IP, PDCL, PDE3B, PDE6A, PDGFRL,
PDK3, PDS5A, PDZK1, PDZK1P1, PELI1, PES1, PEX11B, PEX12, PEX14, PEX2, PGAM1, PGAM4, PGR, PHACTR2, PHF10, PHKG2, PI4KB, PIAS2, PIAS3, PIGF, PIGG, PIGO, PIK3C3, PKIG, PKP4,
PLAGL1, PLAGL2, PLCB4, PLEK2, PLEKHA5, PLEKHF2, PLPP2, PLS1, PMP22, PMVK, POLR2E, POLR2J, POLR2J2, POLR2J3, POLR2L, POP1, POP5, POPDC2, PPA2, PPDPF, PPP1CC, PPP1R12A, PPP1R13B, PPP1R3C, PPP2R2A,
PPP3CB, PQBP1, PRAF2, PRDM4, PRICKLE4, PRKD3, PRKRIP1, PROS1, PROSER1, PRPF31, PRPF6, PRPS2, PRR3, PRUNE1, PSG1, PSG3, PSG4, PSG6, PSG7, PSG8, PSG9, PSMB1, PSMD4, PSTPIP2, PTGER2,
PTGS1, PTPN11, PTPN21, PTRH2, PUF60, PXDN, PYCR1, PYCR3, RAB1B, RAB1C, RAB26, RAB29, RAB30, RAB38, RAB3B, RAB40A, RAB40AL, RAB40B, RAB5IF, RABEPK, RAE1, RALGAPB, RANBP2, RAPGEFL1, RASGRP1,
RB1CC1, RBM3, RCL1, REEP1, REL, RET, RFTN1, RGL2, RGS10, RHAG, RHOB, RHOD, RHOQ, RHOT2, RIC3, RLN1, RLN2, RMND1, RND3, RPL10A, RPL11, RPL13A, RPL15, RPL3, RPL32,
RPL35A, RPL6, RPL7, RPLP0, RPLP0P6, RPN2, RPS13, RPS20, RPS24, RPS4X, RPS6, RPS7, RPS8, RRAGD, RRP12, RUVBL2, RWDD2A, RXYLT1, S100A13, S100A14, SAMD4A, SAR1A, SCAMP2, SCAND1, SCARF1,
SCN11A, SCN3B, SCUBE2, SCYL3, SDC1, SDC2, SEC16A, SEC24C, SELENBP1, SEMA3B, SEMA3C, SERINC3, SERPINA1, SERPINA3, SESN1, SGCG, SGSH, SH3BGRL, SH3GL3, SHQ1, SHROOM2, SIDT1, SIRPA, SKIC2, SLC12A7,
SLC16A1, SLC18A2, SLC19A1, SLC1A1, SLC25A11, SLC25A15, SLC25A16, SLC25A30, SLC25A40, SLC27A2, SLC2A1, SLC2A10, SLC30A4, SLC30A9, SLC35A2, SLC35E3, SLC35H1, SLC37A1, SLC39A4, SLC39A6, SLC39A8, SLC3A2, SLC41A3, SLC4A4, SLC7A2,
SLC7A4, SLC7A5, SMAD7, SMC5, SNAP23, SNAP25, SNAPC5, SNRNP25, SNX16, SORD, SORL1, SOX4, SOX9, SPATA2, SPATA7, SPDEF, SPHK2, SPTBN1, SRPRB, SRSF6, SRSF9, ST3GAL5, ST8SIA3, STAT5B, STOML2,
STX18, STX6, STX8, SUB1, SUMO3, SURF1, SURF2, SUSD4, SUV39H1, SYNCRIP, SYNE1, SYNGR1, SYNGR2, SYTL2, TACC2, TATDN2, TAX1BP3, TBC1D12, TBC1D16, TBC1D19, TBC1D31, TBC1D5, TBCD, TBCE, TBP,
TBX2, TCEA1, TCF12, TCP1, TCTN3, TENT5C, TFCP2L1, TFF1, TFF3, TFPT, TFRC, TGIF2, TGS1, THADA, THTPA, TIMM17B, TIMP1, TJP3, TKFC, TLE1, TM6SF1, TM7SF2, TMED10, TMEM147, TMEM164,
TMEM183A, TMEM183BP, TMEM268, TMEM47, TNC, TNFRSF11B, TNFSF4, TNIP2, TOB1, TOMM20, TOMM70, TOP2B, TOR3A, TPD52L1, TPK1, TRAF3IP3, TRDMT1, TRIAP1, TRIB1, TRIM44, TRIM45, TRIM9, TRIP13, TRMO, TRPS1,
TRRAP, TSC22D3, TSPAN15, TSPAN3, TSPAN4, TSPAN6, TSPYL1, TSPYL5, TSPYL6, TST, TTC17, TTC39A, TTI2, TWNK, TXNL4A, TYW2, U2AF2, UBA1, UBAP2L, UBE2J1, UBE3B, UBE4B, UBL3, UBP1, UBXN8,
UGDH, UGT2B10, UGT2B11, UGT2B15, UGT2B17, UGT2B28, UGT2B4, UGT2B7, UNC13B, UPK1B, UQCC1, UQCRB, USP9X, UST, UXT, VAMP4, VAMP5, VASH1, VAV3, VCP, VGLL4, VIPR1, VPS28, WASF3, WASHC2A,
WASHC2C, WASHC5, WDR1, WDR13, WDR45, WDR48, WDR5B, WDR73, WRAP53, WWOX, WWTR1, XBP1, XPO7, YIPF1, YIPF2, YTHDF1, ZBTB10, ZER1, ZHX2, ZHX3, ZIC3, ZKSCAN1, ZNF236, ZNF239, ZNF287,
ZNF32, ZNF446, ZNF507, ZNF512B, ZNF536, ZNF696, ZNF880, ZSWIM8

Gene set: PMC2263127-pone.0001816.s001.xls-Raf1 Down Creighton-Symbol
Study: PMC2263127
